Organism: Homo sapiens
Source: DisGeNET, all sources
Class: Disease or Syndrome

Score 0.3 or more (2):
- NPHS1 (NPHS1 adhesion molecule, nephrin)
- PODXL (podocalyxin like)

Score 0.1 to 0.3 (3):
WT1, LAMB2, NPHS2

Score below 0.1, mostly text-mined (26):
- AFP (alpha fetoprotein)
- CRB2 (crumbs cell polarity complex component 2)
- ALB (albumin)
- ITGA3 (integrin subunit alpha 3)
- SGPL1 (sphingosine-1-phosphate lyase 1)
- APLP1 (amyloid beta precursor like protein 1)
- ACE (angiotensin I converting enzyme)
- EPO (erythropoietin)
- GPC3 (glypican 3)
- HSPG2 (heparan sulfate proteoglycan 2)
- NPHP1 (nephrocystin 1)
- PAX2 (paired box 2)
- RAC1 (Rac family small GTPase 1)
- RAP1A (RAP1A, member of RAS oncogene family)
- SDC2 (syndecan 2)
- TRPC6 (transient receptor potential cation channel subfamily C member 6)
- VEGFA (vascular endothelial growth factor A)
- RAPGEF2 (Rap guanine nucleotide exchange factor 2)
- TREH (trehalase)
- CD2AP (CD2 associated protein)
- RABGEF1 (RAB guanine nucleotide exchange factor 1)
- PLCE1 (phospholipase C epsilon 1)
- TERF2IP (TERF2 interacting protein)
- INF2 (inverted formin 2)
- COQ8B (coenzyme Q8B)
- SIRPA (signal regulatory protein alpha)

Disease: Nephrosis, congenital
UMLS: C3501848
